Disease: mevalonic aciduria
Species: Saccharomyces cerevisiae S288C
Database: Alliance of Genome Resources disease annotations
Description: A peroxisomal disease that is characterized by cortical atrophy, microcephaly, dysmorphic facies, muscular hypotonia and intellectual disability and has material basis in mutation in the MVK gene that results in deficiency of mevalonate kinase and impaired cholesterol. biosynthesis.
Identifier: DOID:0050452
Synonyms: DEFICIENCY OF MEVALONATE KINASE; HIDS; MEVA; mevalonate kinase deficiencies; mevalonate kinase deficiency; mevalonicaciduria
Parent terms: is a Hypergammaglobulinemia; is a Metabolic Brain Diseases, Inborn; is a Hereditary Autoinflammatory Diseases; is a peroxisomal disease
Evidence codes: IEA electronic annotation; IMP mutant phenotype; ISS sequence or structural similarity

Associated genes (1):
- ERG12 (mevalonate kinase): implicated via orthology, IEA based on MVK (Hsa) | implicated, IMP PMID:29374778; IMP PMID:33385519; ISS based on MVK (Hsa) PMID:29374778; 2 more
